# GO0046622 positive regulation of organ growth

Organism: Mus musculus
Source: miEAA, miRWalk GO mature

microRNAs (3):
mmu-miR-181a-5p, mmu-miR-30e-5p, mmu-miR-9-5p
